Structure: Capaa
Species: Caenorhabditis elegans
Database: WormBase anatomy annotations
Description: embryonic cell
Identifier: WBbt:0006668
Parent terms: is a embryonic cell

Genes expressed here (3):
- hcp-3 (Histone H3-like centromeric protein hcp-3): uncertain, WBPaper00005281
- hlh-2 (Helix-loop-helix protein hlh-2): WBPaper00002826
- pal-1 (Homeobox protein pal-1): WBPaper00004499

Genes expressed here: WBPaper00040986 (20):
C25D7.10 C50F7.5 cdc-5L ceh-21 ceh-41 ceh-43 dhhc-10 egl-5 elt-6 eor-1 hnd-1 isw-1 lin-26 mab-5 myrf-2 nhr-49 R144.3 rad-54.L2 sup-37 swsn-7
